# mmu-miR-197

Organism: Mus musculus
Source: RegNetwork

Targets (230):
Tet3 Tnfrsf21 Cdc25a Foxa3 Map1lc3a Ppp6r1 Nmb Cep55 Nr1h2 Plk2 Ube2r2 Ebf1 Dync1i1 Wdtc1 A230051N06Rik Ddx52 Slc32a1 Prima1 Ak2 Stam Eif5a Mtch1 Otud3 Tmtc1 Zfp287
Ptprj Mycl AI118078 Pik3r1 Rnf222 Rbm26 Dmp1 Pik3ip1 Rab3b Chst2 Syncrip Ppm1e Nlgn1 Nck2 Cdx2 Zfp523 Cldn25 Igfbp3 Dip2c Hspb2 Ap2a1 Lrrc4c 4631405J19Rik Adamts5 Myb
Aig1 Chpf2 Sall3 Bcl9l Emc4 Kpna6 Otub1 Scn1b BC048644 Rfx6 Rnf26 Fbxo21 Stag2 Dcun1d3 Igfbp4 Rgs8 Trim45 Bex3 Ppp1r10 Mapk9 Tgfb3 Pcgf3 Bcl7a Myo18a Cpeb1
Traip Dcbld2 Zfyve28 Pja2 Ptpn9 Exo5 Bcor Cox7a2l Gpr39 Nppa Vps25 Smyd5 Ythdf3 Got2 Btk Grpel2 Cd320 Cxcl12 Spata20 Spsb4 Clk3 Sertad1 Hpse Brd8dc Stxbp5
Abcg5 Syngr1 Krt76 Tac1 Bbx Hnrnpd Phactr1 Zfp106 Yipf1 Osbp Dnajb2 Trit1 Usp4 Fgfr3 Tmod1 Kcmf1 Gnaz Tmem44 Stk38 Rasl2-9 Ugcg Ctnnd1 Ankzf1 Pafah1b1 Ulk2
Rusc1 Cgn Nup153 Slc8a1 Foxp2 Klhl14 Serpina5 Txlng Ebf3 Pbx2 Bltp3b Fut8 Msrb1 Ubn2 Ciart Tcf4 Ptgs2 Ngef Zfhx4 Ssh2 Ank2 Atp1b3 Xpo7 Xpnpep3 Fbxo34
Chst1 Csf1 Foxj2 Bhlhe40 Pianp Map3k12 Snx11 Zfp3 Elac1 Pgap4 Ing3 Ppp3ca Gpatch2 Kdelr1 Tal1 Tmem86a Tmem178b Plekha1 Crispld2 Rps24 Scamp1 Pkp4 Tnfrsf12a Lypla2 Rubcn
Atp6v1a Il36a Stmn4 Atg16l1 Cilp Brpf1 Smg1 Slc23a2 Nlk Aqp1 Eva1c Eya2 Nnat Susd6 Zic3 Cdc42se1 Nrf1 Ube2h Hs3st5 Mpp3 Fbxl19 Sdc3 Rock2 Nckap1l Sfrp4
Ttpal Pced1a Wnt2b Ppp2r1a Ckap5 Cacnb1 Sptbn4 Trf Fam131b Bcl2l12 Armc1 Dennd2d Dpp3 Strn3 Timm8b Parp11 Adora2b Cecr2 Chrdl1 Nhlh2 Selenoi Rbm24 Sar1a Fbxo33 Stk35
Grin2b Chrd Slc12a9 Duox2 Nrbp1
